Organism: Homo sapiens
Source: miEAA, GO Annotations indirect mature

microRNAs (91):
hsa-miR-576-3p hsa-miR-182-3p hsa-miR-484 hsa-miR-876-5p hsa-miR-548f-5p hsa-miR-548aw hsa-miR-548av-5p hsa-miR-516b-3p hsa-miR-7158-3p hsa-miR-6747-5p hsa-miR-1278 hsa-miR-548k hsa-miR-3650 hsa-miR-4318 hsa-miR-152-5p hsa-miR-6832-5p hsa-miR-516a-3p hsa-miR-134-3p hsa-miR-4647 hsa-miR-548g-5p hsa-miR-7162-5p hsa-miR-6742-5p hsa-miR-597-3p hsa-miR-18a-5p hsa-miR-18b-5p
hsa-miR-7-5p hsa-miR-18a-3p hsa-miR-4768-3p hsa-miR-218-1-3p hsa-miR-5583-5p hsa-miR-6124 hsa-miR-3125 hsa-miR-4735-3p hsa-miR-4662b hsa-miR-24-3p hsa-miR-574-5p hsa-miR-6842-5p hsa-miR-6885-5p hsa-miR-7845-5p hsa-miR-659-3p hsa-miR-548x-5p hsa-miR-7110-5p hsa-miR-122-5p hsa-miR-665 hsa-miR-548n hsa-miR-6795-5p hsa-miR-3167 hsa-miR-548t-5p hsa-miR-7109-5p hsa-miR-6893-3p
hsa-miR-4539 hsa-miR-6840-3p hsa-miR-4455 hsa-miR-3916 hsa-miR-4694-3p hsa-miR-6859-5p hsa-miR-186-3p hsa-miR-3155b hsa-miR-500b-3p hsa-miR-128-3p hsa-miR-548az-5p hsa-miR-6796-5p hsa-miR-370-3p hsa-miR-4447 hsa-miR-296-3p hsa-miR-1468-3p hsa-miR-103a-3p hsa-miR-4472 hsa-miR-491-5p hsa-miR-320a-3p hsa-miR-1290 hsa-miR-371a-5p hsa-miR-6752-5p hsa-miR-8054 hsa-miR-889-3p
hsa-miR-1246 hsa-miR-4695-3p hsa-miR-3151-5p hsa-miR-548aj-5p hsa-miR-328-5p hsa-miR-670-3p hsa-miR-6867-5p hsa-miR-3121-3p hsa-miR-3155a hsa-miR-2115-5p hsa-miR-4733-5p hsa-miR-5002-5p hsa-miR-3129-3p hsa-miR-4426 hsa-miR-6887-5p hsa-miR-4724-5p

microRNA set: spermatid nucleus differentiation (GO:0007289)
